# resistance to chemicals: decreased (DH335)

Organism: Saccharomyces cerevisiae S288C
Source: Saccharomyces Genome Database phenotype annotations

Genes whose perturbation gives this phenotype (1):
- CDC53 (cullin CDC53): conditional, classical genetics, permissive temperature (30°C) PMID:17622795

Parent terms: is a resistance to chemicals: decreased
